Organism: Homo sapiens
Source: Harmonizome dataset HMDB Metabolites of Enzymes
Set type: metabolite
Association: protein-metabolite associations by manual literature curation
Measurement: association by literature curation

Genes (34):
APOA1, APOA4, APOA5, APOB, APOC3, APOE, CD36, CEL, CES1, CETP, CPT1A, CPT1B, CPT2, DGAT1, DGAT2, LIPA, LIPC, LIPE, LIPF, LIPG, LPL, MGLL, MOGAT1, MOGAT2, MOGAT3,
MTTP, P4HB, PLB1, PNLIP, PNLIPRP1, PNLIPRP2, PNPLA3, PNPLA4, SLC27A1

Set: TG(16:1(9Z)/18:3(9Z,12Z,15Z)/22:6(4Z,7Z,10Z,13Z,16Z,19Z))
Link: http://www.hmdb.ca/metabolites/HMDB48939
